Transcription factor: NANOG (Nanog homeobox)
Species: Homo sapiens
Database: ChEA3 tissue library, muscle
Content: genes co-expressed with the factor in samples of this tissue

Co-expressed genes (300):
RP11-586D19.1, CYP4F8, MRPS17P1, LRRC74B, TSLIG3C, RP5-1000K24.2, LY9, MORN3, ZBTB8B, LINC02898, NPFFR1, CFAP97D1, HAMP, ZNF713, TSPAN10, SPN, DISP2, PPP5D1P, KIR3DX1, ZNF665, CRX, CFAP221, CA5A, NWD1, DDX25,
MEIOC, SCART1, NEK5, SPP2, MOGAT3, SPIB, HTRA4, SEC14L6, VWA5B1, C2orf81, ZNF101, CAPS, KLRK1, PLPP2, SLC35E3, FAM227A, UGT1A1, LYPD5, NLRP12, CCDC198, CCR4, C2orf92, FAM221A, RP11-47I22.4, HINFP,
ZNF506, LRRC57, STRC, SACK1F, SH2D3A, BORCS8, AC073065.3, SLC28A2, ZNF429, MCF2L2, CYP1A2, SCLY, AP005901.1, CRYBB2P1, RP5-1063M23.3, HCAR1, SPIRE2, RP11-153I24.5, RP11-307A17.2, MYCBPAP, DNAAF1, IL12RB1, HTN3, BCAS4, ANKS4B,
IZUMO1, SLFN12L, CTCFL, RP11-526A4.1, ZNF347, ZNF674, ZNF430, EYS, TMEM192, OR7E94P, CNR2, CATSPER2, TMPRSS11BNL, KCNG4, ZNF675, RP11-286N22.8, ZNF726, ZNF716, ACBD7, RP11-402K9.1, KIF6, NIBAN3, HERC2P8, MS4A10, AC073333.1,
HERC2P5, SLC27A5, SHC4, ZNF793, RP11-111M22.2, ZNF382, CHST12, CYP3A43, CTC-281F24.3, EPPIN, SYCP1, ZNF891, SSTR2, ZKSCAN3, SAG, C15orf40, ACKR2, RILPL2, AC156455.2, WHAMMP3, DRAXIN, ZNF26, LCN15, MTO1, GYG2P1,
HELB, GLIPR1L2, HYKK, CLN3, SLC6A20, FRRS1L, CCDC30, ADGRF1, HSD17B2, SVOP, OR7D2, CDKL5, CTB-134H23.3, COL28A1, GFOD2, TCAF2, C4orf36, DNAH9, XKR9, PAAF1, SPATA6L, SFXN2, ZNF483, ATP9B, KLRD1,
PEX26, RPS6KA5, RASEF, TOGARAM2, PRSS27, RP11-10O17.1, GALR1, OLA1P3, ZNF493, AGBL4, RP11-153M7.3, C12orf76, CREG2, KCNMB1, GSTO2, TCF23, PARP15, CYB5R5, FAAP24, CTRC, SLC22A20P, ZNF440, CFAP74, ZNF519, AL136097.1,
PCDHA4, ACOXL, ZNF383, ZNF549, NCMAP, FAM186A, IKZF3, SLC9A4, ZNF70, ITK, FUT2, CYP27C1, CDC20B, KCNV1, METTL21A, AP002962.1, ZNF200, KIAA2012, ADH4, PIGL, FSIP2, GNRHR2, CYP3A5, GPALPP1, ZNF670-ZNF695,
PDCD6IPP2, WDPCP, RPAP2, NOPCHAP1, C4BPB, ZBTB8A, FRK, NME7, CATSPERG, FAM228B, SCIN, SGK3, TTC6, RP11-749H20.3, IDO2, SIGLEC10, SLC4A8, ORC4, VSIG1, CCDC125, RP11-15G8.1, SLC14A2, ASB3, PDE12, SLC26A8,
RP11-169L17.3, TMEM212, RP11-192H23.4, CD226, DNAH7, ZDHHC15, SULT1B1, TTC16, TLR10, MACROD2, ARHGAP15, GFI1B, KYNU, FAM241A, ZNF169, INO80C, LCLAT1, ZNF225, HTN1, STARD8, ADAMTSL3, YWHAQP5, AC008072.1, GSG1, ZNF445,
EFCAB3, PTPN7, ZNF431, ZC3H12D, ODF2L, ZSCAN30, KPNA5, AP006285.1, AP006285.2, ZNF527, RAD51D, CASP10, CCDC122, KIAA1328, ZNF554, POU2AF1, PDE6A, CFAP69, PLEKHD1, CATSPERB, BEND2, BCL2L15, ZNF765, HLA-DQA1, MPLKIP,
MGAT4C, GPR82, MTRFR, CCDC144CP, MOBP, RHBG, CFAP54, CCDC158, XRCC2, MTCO1P25, RP11-124L9.2, WDR17, SLC19A4P, ZNF826P, ANKRD36BP2, ONECUT3, RP11-455G16.1, ZNF471, MARVELD3, ZC3H11D, INTU, FTO, RP11-74M13.4, ZNF788P, STMND1
